# platelet alpha granule (GO:0031091)

Organism: Mus musculus
Source: miEAA, GO Annotations indirect mature

microRNAs (46):
- mmu-let-7b-5p
- mmu-let-7e-5p
- mmu-miR-1187
- mmu-miR-1198-5p
- mmu-miR-133a-3p
- mmu-miR-15a-5p
- mmu-miR-18a-5p
- mmu-miR-19b-3p
- mmu-miR-1a-3p
- mmu-miR-24-3p
- mmu-miR-297a-5p
- mmu-miR-297b-5p
- mmu-miR-297c-5p
- mmu-miR-29a-3p
- mmu-miR-29b-3p
- mmu-miR-29c-3p
- mmu-miR-3065-5p
- mmu-miR-3090-5p
- mmu-miR-3100-3p
- mmu-miR-3102-3p
- mmu-miR-329-3p
- mmu-miR-340-5p
- mmu-miR-342-3p
- mmu-miR-344d-3p
- mmu-miR-344e-3p
- mmu-miR-346-3p
- mmu-miR-34b-5p
- mmu-miR-362-3p
- mmu-miR-362-5p
- mmu-miR-377-3p
- mmu-miR-410-3p
- mmu-miR-425-5p
- mmu-miR-466a-5p
- mmu-miR-466d-5p
- mmu-miR-466e-5p
- mmu-miR-466i-3p
- mmu-miR-466i-5p
- mmu-miR-466k
- mmu-miR-466l-3p
- mmu-miR-466l-5p
- mmu-miR-466p-5p
- mmu-miR-494-3p
- mmu-miR-5101
- mmu-miR-511-3p
- mmu-miR-542-3p
- mmu-miR-758-3p
